# ZNF575 (zinc finger protein 575)

Organism: Homo sapiens
Source: ChEA3 tissue library, osteoblast
Content: genes co-expressed with the factor in samples of this tissue

Co-expressed genes (300):
ZFAND3, PRX, MARVELD1, FGD1, COL1A1, OS9, SIAH2, EHD2, SLC6A9, PIGT, CUEDC1, BRD4, NPRL3, JDP2, SKI, ZBTB45, RPS6KA2, NFIX, ZNF865, TFE3, ZNF213, JAZF1, ARHGAP23, RARA, AC002310.11,
DCTD, CAMKK2, CTDSP1, WIZ, MLLT1, NID1, NUMBL, SDC3, RERE, UBQLNL, TMEM200B, WIPF1, LRFN4, PCOLCE, PDE4A, DRD4, CDC42EP1, MAP2K5, PIP5K1C, ZNF319, CDC42EP5, RTL8B, TNFRSF1A, SORBS3, RTL8C,
CTBP2, SCX, EFEMP2, UBQLN2, PTPRA, ANKRD11, TBL1X, TSSK6, CAMTA2, ZNF362, COL6A2, RP11-1277A3.2, PPARD, ATF7, CYB5R3, PCDHGB6, HTRA1, PCDHGC3, GOLPH3, CARM1, DUSP5P1, ATN1, ARHGEF40, B3GNT8, HGSNAT,
SYVN1, SETD1B, UBTF, AHCYL1, CMTM1, UBE2H, PGAP3, CCDC92, HS6ST1, PRR12, CIC, ADM2, BRD3, SLC35E2B, INTS15, RUSF1, BGN, BCL9L, TAF4, KAZALD1, PLD3, WASF2, CNOT12, MUM1, RHBDD1,
PABPC4, GPX8, ZDHHC9, CTDSP2, PNMA8B, AC003002.6, MFAP2, SPON2, NADK, TMEM184B, GGN, TCF7L2, RHOU, MIDN, SCAMP2, RXRA, TIMP2, AC093162.5, FHIP2B, HDAC7, LAPTM4A, GLI2, SLC1A5, R3HDM2, ARL2BP,
FKBP10, HSPG2, AHDC1, VPS26B, ZNF547, OPN3, MYPOP, PIK3R2, SLC9B2, TRPV4, CD99, ZCCHC24, NAALAD2, SGCE, EML5, CCDC97, ZNF467, GLI3, IGDCC4, PIWIL4, WNT2B, RARG, RAB3IL1, FKBP7, TSC22D3,
SLC13A1, MSL1, FBXL7, ZFTA, ZBTB22, LAMP1, GSPT2, MOB3A, C17orf107, RAMP1, SUSD6, NCK2, PCDHGA3, SPPL3, CCDC8, TTLL1, ZNF425, FAM89B, UBE2R2, RFTN1, MEF2D, FASTK, BACE1, PCGF2, UNC119B,
WIPF2, UFSP1, ARHGAP6, TMEM256-PLSCR3, TBC1D13, NAA60, PLAC9, SFMBT2, ATP13A1, ATXN7L3, POGLUT2, SLC35C1, TMEM81, TSC22D4, SLC45A1, PHF2, SCARF2, CD81, SCMH1, BMS1P16, ELOVL5, PKDCC, IGF2BP2, RP11-460E7.8, CREBBP,
SEC63, HERPUD1, FAM234A, MAP10, RP11-691N7.6, SUFU, SETP3, RNASEK-C17orf49, TEX22, LDB2, PCDHA11, ASS1, NUCB1, SLC9D1, MAPK7, DVL3, CICP3, HNRNPUL2-BSCL2, PRDM2, CKLF-CMTM1, ACRBP, PABIR1, EIF4G3, MAN2B1, RBMXP4,
MFAP4, CHAC1, ENG, SIX1, PCDHB5, MRC2, TTYH3, DLG3, PEX12, CNTN3, CLIP3, RNF150, ZBED3, CLEC14A, THNSL1, PRAF2, CREB3L1, SH3RF3, FAM222B, TGFBR3L, TBC1D20, AC112229.1, PJA1, CISH, ZNF384,
MTSS2, MBD6, ARL4D, ARL8A, PYCR1, PCDHB2, EMILIN1, RASA4, AC004951.5, NFATC1, FLRT1, MKNK2, MGRN1, ZSCAN21, GLYR1, FBLN5, AEBP1, MAML3, FAM120A, PXK, BET1L, CDC42BPB, CTC-490E21.12, MON1B, RGPD2,
ALX3, YTHDF1, STIMATE, B3GALT6, NAPRT, NHSL1, CBARP, TMEM43, TSC22D2, ARMCX2, GLT8D2, NAXD, TEKT3, SAMD1, HNRNPA0, ARHGEF10, RP11-350D17.3, BAHCC1, TRO, PDIA3P1, RP11-17M15.2, FMO4, WLS, PLPPR2, HERPUD2
